# Selective Tooth Agenesis 2

Organism: Rattus norvegicus
Source: Rat Genome Database disease ontology annotations
Evidence codes: ISO sequence orthology

Genes annotated directly (3):
- Eda (ectodysplasin-A): ISO from ClinVar PMID:25741868
- Evc2 (EvC ciliary complex subunit 2): ISO from ClinVar PMID:25741868
- Wnt10a (Wnt family member 10A): ISO from ClinVar PMID:23401279

Identifier: DOID:9002747
Synonyms: HYD2; Hypodontia-Oligodontia 2; STHAG2
Parent terms: is a tooth agenesis
